DNA-directed RNA polymerase II, core complex (GO:0005665)
Caenorhabditis elegans, WormEnrichr library GO Cellular Component 2018

Set type: genes annotated to a Gene Ontology cellular component

Genes (13):
ama-1 rpb-10 rpb-11 rpb-12 rpb-2 rpb-3 rpb-4 rpb-5 rpb-6 rpb-7 rpb-8 rpb-9 uri-1
